mesangial cell-matrix adhesion
Homo sapiens, Gene Ontology annotations

The binding of a mesangial cell to the extracellular matrix via adhesion molecules. A mesangial cell is a cell that encapsulates the capillaries and venules in the kidney.

Identifier: GO:0035759
Parent terms: is a cell-matrix adhesion
Aspect: biological process
Evidence codes: IDA direct assay; ISS sequence or structural similarity

Genes annotated directly (2):
- CD34 (CD34 molecule): involved in, ISS
- CCL21 (C-C motif chemokine ligand 21): involved in, IDA PMID:15569314
